# PAK2 (p21 (RAC1) activated kinase 2)

Organism: Homo sapiens
Source: PTMsigDB
Category: kinase substrate sites curated by PhosphoSitePlus

Substrates and sites (17):
- ABL1 (ABL proto-oncogene 1, non-receptor tyrosine kinase): S619; S618
- ARHGAP15 (Rho GTPase activating protein 15): S292; S4; S43; S41
- CALD1 (caldesmon 1): S744; S714
- CASP7 (caspase 7): S239; S30; T173
- EIF4G1 (eukaryotic translation initiation factor 4 gamma 1): S895
- HACE1 (HECT domain and ankyrin repeat containing E3 ubiquitin protein ligase 1): S385
- JUN (Jun proto-oncogene, AP-1 transcription factor subunit): T2; T286; T8; T89; T93
- MAPK6 (mitogen-activated protein kinase 6): S189
- MYC (MYC proto-oncogene, bHLH transcription factor): S373; T358; T400
- NF2 (NF2, moesin-ezrin-radixin like (MERLIN) tumor suppressor): S518
- P62805: S47
- PAK2 (p21 (RAC1) activated kinase 2): S192; S141; T402; S197
- PREX2 (phosphatidylinositol-3,4,5-trisphosphate dependent Rac exchange factor 2): S1107
- PXN (paxillin): S272; S274
- SLC25A5 (solute carrier family 25 member 5): T107
- SMAD2 (SMAD family member 2): S467; S417; S465; S464
- SORT1 (sortilin 1): S793
